Organism: Macaca mulatta
Source: Gene Ontology annotations
Aspect: biological process
Evidence codes: IEA electronic annotation

Genes annotated directly (1):
- DLG1 (discs large MAGUK scaffold protein 1): involved in, IEA

Further genes annotated to more specific terms (7):
- ATP1B1 (ATPase Na+/K+ transporting subunit beta 1)
- ATP1B2 (ATPase Na+/K+ transporting subunit beta 2)
- ATP1B3 (ATPase Na+/K+ transporting subunit beta 3)
- WNK1 (WNK lysine deficient protein kinase 1)
- WNK2 (WNK lysine deficient protein kinase 2)
- WNK3 (WNK lysine deficient protein kinase 3)
- WNK4 (WNK lysine deficient protein kinase 4)

GO term: regulation of potassium ion import
Any process that modulates the frequency, rate or extent of potassium ion import.
Identifier: GO:1903286
Synonyms: regulation of potassium import; regulation of potassium ion uptake
Parent terms: is a regulation of potassium ion transmembrane transport
Regulates: regulates potassium ion import across plasma membrane
Child terms with annotated genes: positive regulation of potassium ion import across plasma membrane (7)
